Mesenchymal progenitor cell, Skeletal muscle
Mus musculus, CellMarker 2.0

Cell Ontology: CL:0000134
Papers: Hic1 Defines Quiescent Mesenchymal Progenitor Subpopulations with Distinct Functions and Fates in Skeletal Muscle Regeneration. Cell stem cell 2019 (PMID 31809738)
Tissue: Skeletal muscle
Condition: normal

Marker genes (4):
- Thy1 (thymus cell antigen 1, theta): experiment (PMID 31809738)
- Hic1 (hypermethylated in cancer 1): experiment (PMID 31809738)
- Gli1 (GLI-Kruppel family member GLI1): experiment (PMID 31809738)
- Pdgfra (platelet derived growth factor receptor, alpha polypeptide): experiment (PMID 31809738)
